RO4595949-000
Homo sapiens, Probes & Drugs

Targets (13):
- AAK1 (AP2 associated kinase 1): inhibitor; biochemical pActivity 6.13
- CDKL5 (cyclin dependent kinase like 5): inhibitor; biochemical pActivity 5.67
- CLK1 (CDC like kinase 1): inhibitor; biochemical pActivity 7.16
- CLK4 (CDC like kinase 4): inhibitor; biochemical pActivity 6.37
- CSNK2A1 (casein kinase 2 alpha 1): inhibitor; biochemical pActivity 6.87
- CSNK2A2 (casein kinase 2 alpha 2): inhibitor; biochemical pActivity 6.84
- CSNK2A3 (casein kinase 2 alpha 3): inhibitor; biochemical pActivity 6.87
- DYRK1A (dual specificity tyrosine phosphorylation regulated kinase 1A): inhibitor; biochemical pActivity 6.68
- JAK2 (Janus kinase 2): inhibitor; biochemical pActivity 6.1
- MAP3K5 (mitogen-activated protein kinase kinase kinase 5): inhibitor; biochemical pActivity 5.91
- MAP3K6 (mitogen-activated protein kinase kinase kinase 6): inhibitor; biochemical pActivity 5.82
- PIK3CG (phosphatidylinositol-4,5-bisphosphate 3-kinase catalytic subunit gamma): inhibitor; biochemical pActivity 6.4
- PRKD2 (protein kinase D2): inhibitor; biochemical pActivity 5.75
